Dengue virus 3 protein pr (gene: flavivirus polyprotein)
Homo sapiens, Enrichr library Virus-Host PPI P-HIPSTer 2020

Set type: human proteins that interact, or are predicted to interact, with a virus or viral protein
Resource: http://phipster.org/

Genes (10):
B2M YWHAB YWHAQ BAG3 YWHAZ YWHAG YWHAE SFN YWHAH BRCA1
